malonyl-CoA catabolic process
Mus musculus, Gene Ontology annotations

The chemical reactions and pathways resulting in the breakdown of malonyl-CoA, the S-malonyl derivative of coenzyme A.

Identifier: GO:2001294
Synonyms: malonyl-CoA breakdown; malonyl-CoA catabolism; malonyl-CoA degradation
Parent terms: is a sulfur compound catabolic process; is a purine-containing compound catabolic process; is a nucleoside phosphate catabolic process; is a malonyl-CoA metabolic process
Aspect: biological process
Evidence codes: IBA biological aspect of ancestor; IDA direct assay; IEA electronic annotation; ISO sequence orthology; ISS sequence or structural similarity

Genes annotated directly (4):
- Nudt8 (nudix hydrolase 8): involved in, IDA PMID:31004344
- Nudt7 (nudix hydrolase 7): involved in, IDA PMID:29378847
- Nudt19 (nudix hydrolase 19): involved in, IDA PMID:29378847
- Mlycd (malonyl-CoA decarboxylase): involved in, IDA PMID:23746352; ISS; IBA; IEA; 1 more
